Subependymal Glioma
Homo sapiens, DisGeNET, all sources

UMLS: C0206725
Class: Neoplastic Process

Score below 0.1, mostly text-mined (13):
- DCX (doublecortin)
- MTOR (mechanistic target of rapamycin kinase)
- GRIA1 (glutamate ionotropic receptor AMPA type subunit 1)
- HIF1A (hypoxia inducible factor 1 subunit alpha)
- NEFL (neurofilament light chain)
- NHS (NHS actin remodeling regulator)
- PAX6 (paired box 6)
- PDGFRA (platelet derived growth factor receptor alpha)
- NKX2-1 (NK2 homeobox 1)
- TRPS1 (transcriptional repressor GATA binding 1)
- TSC2 (TSC complex subunit 2)
- UFD1 (ubiquitin recognition factor in ER associated degradation 1)
- NHERF1 (NHERF family PDZ scaffold protein 1)
